Organism: Homo sapiens
Source: Probes & Drugs

Targets (5):
- SSTR3 (somatostatin receptor 3): biochemical pActivity 6.72
- SSTR5 (somatostatin receptor 5): biochemical pActivity 7.51
- SSTR1 (somatostatin receptor 1): biochemical pActivity 7.23
- SSTR2 (somatostatin receptor 2): biochemical pActivity 7.02
- SSTR4 (somatostatin receptor 4): biochemical pActivity 8.92

Compound: Des-AA1,2,4,12,13-[D-Trp8]SRIF
